# absent lymphatic vessels

Organism: Mus musculus
Source: Mouse Genome Informatics, Mammalian Phenotype annotations of single-gene genotypes

absence of the network of vessels which carries lymph around the body

Genes whose perturbation gives this phenotype (5):
- Flt4 (FMS-like tyrosine kinase 4): Flt4<tm2Ali>/Flt4<tm2Ali> PMID:18519586; Flt4<tm1Ali>/Flt4<tm2Ali> PMID:18519586; Flt4<tm1.2Yhe>/Flt4<tm1.2Yhe> PMID:20697430; 1 more
- Gjb2 (gap junction protein, beta 2): Gjb2<tm3.2(Gjb1)Kwi>/Gjb2<+> PMID:21807945
- Adamts3 (ADAM metallopeptidase with thrombospondin type 1 motif 3): Adamts3<tm1.2Itl>/Adamts3<tm1.2Itl> PMID:26446156
- Vegfc (vascular endothelial growth factor C): Vegfc<tm1Ali>/Vegfc<tm1Ali> PMID:14634646
- Ccbe1 (collagen and calcium binding EGF domains 1): Ccbe1<tm1Lex>/Ccbe1<tm1Lex> PMID:21778431; Ccbe1<tm1Mlkn>/Ccbe1<tm1Mlkn> PMID:23426945

Identifier: MP:0010194
Parent terms: is a abnormal lymphatic vessel morphology
